Alcaligenes sp.: curated Gene Ontology annotations
Source: UniProt-GOA
Evidence codes: EXP inferred from experiment; IDA direct assay; ISS sequence or structural similarity

periplasmic space (cellular component, GO:0042597)
- merP (Mercuric transport protein periplasmic component): located in, ISS

2-aminobenzenesulfonate 2,3-dioxygenase activity (molecular function, GO:0018627)
- absAb (2-aminobenzenesulfonate 2,3-dioxygenase subunit beta): enables, EXP PMID:10589735
- absAa (2-aminobenzenesulfonate 2,3-dioxygenase subunit alpha): enables, EXP PMID:10589735

N,N-dimethylformamidase activity (molecular function, GO:0050116)
- dmfA2 (N,N-dimethylformamidase beta subunit): enables, EXP PMID:10664842
- dmfA1 (N,N-dimethylformamidase alpha subunit): enables, EXP PMID:10664842

mercury (II) reductase (NADP+) activity (molecular function, GO:0016152)
- merA (Mercuric reductase): enables, ISS

polysaccharide binding (molecular function, GO:0030247)
- txyA (Beta-1,3-xylanase): enables, IDA PMID:11948152

xylan 1,3-beta-xylosidase activity (molecular function, GO:0033914)
- txyA: enables, IDA PMID:11948152

xylan endo-1,3-beta-xylosidase activity (molecular function, GO:0033905)
- txyA: enables, EXP PMID:11948152; enables, EXP PMID:12501421

xylan catabolic process (biological process, GO:0045493)
- txyA: involved in, IDA PMID:11948152
